GO term: COPI vesicle coat
Species: Schizosaccharomyces pombe
Database: Gene Ontology annotations
Description: One of two multimeric complexes that forms a membrane vesicle coat. The mammalian COPI subunits are called alpha-, beta-, beta'-, gamma-, delta-, epsilon- and zeta-COP. Vesicles with COPI coats are found associated with Golgi membranes at steady state.
Identifier: GO:0030126
Synonyms: coatomer
Parent terms: is a vesicle coat; part of Golgi apparatus; part of COPI-coated vesicle membrane
Aspect: cellular component
Evidence codes: IBA biological aspect of ancestor; IEA electronic annotation; ISO sequence orthology; ISS sequence or structural similarity

Genes annotated directly (7):
- cop1 (coatomer alpha subunit protein): part of, IEA; ISO; IBA
- ret2 (coatomer delta subunit Ret2): part of, IEA; ISO
- ret3 (coatomer zeta subunit protein): part of, IEA; IBA
- sec21 (coatomer gamma subunit Sec21): part of, IEA; ISO; IBA
- sec26 (coatomer beta subunit Sec26): part of, IEA; ISS; IBA
- sec27 (coatomer beta' subunit protein): part of, ISO; IBA
- sec28 (coatomer epsilon subunit protein): part of, ISO; IBA
